PMC6089552-oncotarget-09-31018-s004.xlsx-compound Targets Chip rnaseq-Chip-seq Derived EWS-FLI1 Targets Bilke Et Al 2013 FLI1
Homo sapiens, Enrichr library Rummagene transcription factors

Study: PMC6089552
Set type: gene sets mined from supplementary tables of open-access papers
Resource: https://rummagene.com/

Genes (756):
AAK1, AARS1, AARS2, AASS, ABCD3, ABCD4, ABHD12, ABL1, ACADSB, ACAT1, ACO2, ACOX1, ACP1, ACP3, ACP6, ACSL3, ACTN2, ACVR1, ACVR2A, ADAM22, ADAMTS1, ADAR, ADAT3, ADGRL1, ADH5,
ADM, ADO, ADPGK, ADPRM, ADRB1, ADSS2, AFMID, AHCYL2, AHR, AIFM1, AIMP2, ALAD, ALDH6A1, ALDH9A1, ALDOA, ALG1, ALG13, ALG14, ALG1L2, ALG5, ALKBH2, ALKBH3, AMD1, AMDHD2, ANKRA2,
ANXA5, AP2B1, AP2S1, APAF1, APC, APP, APRT, ARF1, ARF6, ARIH1, ARSK, ATF3, ATIC, ATM, ATP1A1, ATP1B3, ATP2A2, ATP5F1A, ATP5F1B, ATP6V0E1, AURKB, B2M, B3GAT3, B3GNT2, B4GALT1,
B4GALT7, BACE1, BAG2, BAIAP2, BCAT2, BCKDHB, BCL2L11, BCL9, BIRC5, BMP2K, BPNT1, BPNT2, BRD3, BTD, BTRC, C1GALT1, C3AR1, CA11, CAB39, CAB39L, CACNA2D1, CACNB3, CALM1, CALM2, CAMK2D,
CANT1, CARM1, CARS1, CASP3, CAT, CBX5, CC2D1B, CCN2, CCND1, CD46, CD59, CDC42, CDK17, CDK19, CDK2, CDKN1A, CDKN1B, CES2, CHEK1, CHFR, CHKA, CHPF, CHPF2, CHSY1, CHUK,
CLIP1, CLK1, CLK3, CLTC, CNDP2, CNOT1, CNOT11, CNOT2, CNOT3, CNOT4, CNOT8, CNOT9, COG8, COMT, COQ2, COQ3, COQ8A, COX4I1, COX5A, COX5B, COX7C, COX8A, COXFA4, CPOX, CRBN,
CRKL, CRYZL1, CSAD, CSGALNACT2, CSK, CSNK2A1, CSNK2A3, CTDSP1, CTH, CTNNB1, CTNS, CTPS2, CTSC, CUTA, CYC1, CYCS, CYP51A1, DAGLB, DAPK1, DBI, DBT, DCP1A, DCP1B, DCP2, DCXR,
DDR2, DDX47, DDX6, DECR2, DEGS1, DGCR2, DGUOK, DHCR24, DHCR7, DHPS, DIABLO, DIS3, DLG1, DLG4, DLST, DNM1, DNMT1, DOHH, DOT1L, DPAGT1, DSTYK, DUT, EARS2, ECE1, ECHS1,
ECI1, EGLN2, EIF4A1, EIF4A2, EIF4E, EIF4EBP1, EIF4G1, EIF5A2, ELOB, ELOC, ELOVL1, ENTPD6, EP300, EPHA2, EPHA4, EPHA5, EPHA7, EPHB2, EPHB3, EPHB4, EPRS1, ERBB2, ERI3, ESR2, ETFA,
ETV6, EXOSC3, EXOSC4, EXOSC6, EXOSC7, EXOSC9, EXT1, F3, FADD, FARS2, FARSA, FARSB, FAS, FASN, FDFT1, FDPS, FEN1, FGFR1, FH, FKBP14, FKBP1A, FKBP1C, FKBP3, FN1, FNTA,
FPGS, FTL, FYN, FZD8, GABARAP, GALK2, GALNT10, GALNT7, GANAB, GAPDH, GATB, GCLC, GCLM, GFPT1, GFUS, GGA1, GGCT, GGCX, GJC1, GLB1, GLRX, GLUL, GMPR2, GNA11, GNA13,
GNAI2, GNAI3, GNAQ, GNAS, GNB1, GNB2, GNE, GON4L, GOT2, GPAM, GPC2, GPCPD1, GPT2, GPX4, GRB2, GSK3A, GSK3B, GSN, GSR, GSTM1, GSTM4, GSTM5, GSTO2, GSTZ1, GUSB,
GYS1, H2AX, HARS2, HDAC1, HDAC2, HDAC4, HDAC7, HDAC8, HEMK1, HIF1A, HINT1, HMGCL, HMGCR, HMOX2, HSD17B7, HSP90AA1, HSP90AA4P, HSPA8, HTR3B, IARS1, ID2, IDH1, IDH2, IDH3A, IDH3B,
IFNAR1, IGF1, IGF2R, IL1RAP, ILF3, IPO13, IQGAP1, IRS2, ITGAV, ITGB1, JAK1, JAK2, JMJD6, JUN, KAT6A, KCNIP1, KCNJ4, KDSR, KIF1A, KIF5B, KMT2A, KRAS, KTI12, KYAT1, KYAT3,
LATS1, LBR, LDHA, LDHB, LDLR, LFNG, LIMK1, LIPT1, LMNA, LNPEP, LRIF1, LRP6, LRPAP1, LRRC4C, LSM1, LSM3, LSM5, LSM7, LSS, LTA4H, MAGI1, MAP2K1, MAP2K3, MAP2K4, MAP2K5,
MAP2K6, MAP3K10, MAP3K4, MAP3K7, MAP4K4, MAPK7, MARS2, MAT2A, MCCC1, MCEE, MCPH1, ME1, MECR, MED10, MED11, MED13, MED15, MED16, MED17, MED18, MED21, MED23, MED25, MED27, MED29,
MED31, MED4, MED6, MED8, MEN1, METAP2, METTL2A, METTL2B, MGAT1, MGAT4B, MGMT, MKNK2, MLH1, MPG, MRI1, MSMO1, MTAP, MTHFD1, MTHFD2, MTHFR, MTOR, MTR, MYCBP2, NADK, NANP,
NCOA3, NCOR1, NCOR2, NDST4, NDUFA1, NDUFA10, NDUFA12, NDUFA13, NDUFA6, NDUFA7, NDUFA9, NDUFAB1, NDUFB10, NDUFB3, NDUFB9, NDUFS2, NDUFS5, NDUFS6, NDUFS7, NDUFV1, NDUFV2, NDUFV3, NECTIN3, NFKBIA, NFS1,
NFYA, NFYB, NLK, NME1-NME2, NME2, NME2P1, NME7, NMNAT1, NNT, NOS3, NPM1, NPTN, NRDC, NT5C3A, NTSR1, NUDC, NUDT12, NUDT3, NUP214, OAT, OAZ2, ODC1, OGA, OGDH, OGFOD2,
OGT, OMA1, P3H1, PABPC1, PABPC3, PAK4, PAN2, PAN3, PANK2, PANX1, PAPOLA, PARP1, PASK, PC, PCBD2, PCK2, PCNA, PCYT1A, PDCD1LG2, PDE4A, PDE8A, PDF, PDIA3, PEBP1, PER2,
PFKFB3, PGD, PI4K2B, PIGL, PIGP, PIK3CG, PIK3R1, PIK3R2, PIK3R3, PIP5K1A, PKN2, PLAUR, PLK1, PLK3, PLK4, PNP, POFUT1, POFUT2, POGLUT1, POLA2, POLD3, POLE, POLH, POLI, POLM,
PPCDC, PPM1A, PPM1B, PPP1CB, PPP1R9B, PPP2CB, PRDM11, PRDM2, PRDX2, PRIM1, PRIM2, PRKAA1, PRKACB, PRKCB, PRKCE, PSMA7, PSMB1, PSMB2, PSMB3, PSMB4, PSMB7, PSMC1, PSMC3, PSMC4, PSMC5,
PSMC6, PSMD1, PSMD12, PSMD2, PSMD3, PSMD4, PSMD5, PSMD6, PSMD7, PSME4, PSMF1, PTDSS1, PTGER3, PTGES3, PTGR2, PTK2B, PTPN1, PTPRF, PTPRG, PXYLP1, PYGB, RAB1B, RAB1C, RABGGTB, RAC1,
RAD51, RAD52, RAF1, RALA, RALBP1, RAP1B, RAP1BL, RARS1, RDH11, RDH14, RELA, RETSAT, RGS2, RGS20, RHOB, RIOK1, RMI1, RNASEH1, RNGTT, ROCK1, ROCK2, RPIA, RPL11, RPL13A, RPL15,
RPL23, RPL23A, RPL3, RPL37, RPL8, RPS6, RPS6KA2, RPS6KB1, RPS6KB2, RPTOR, RRM2, RSL24D1, RXFP4, S1PR1, S1PR3, SAR1B, SAT1, SC5D, SCAF8, SCN2A, SCN3A, SCP2, SDC2, SDF4, SDHD,
SEC61A1, SEL1L, SEMA6A, SEPHS1, SERPINE1, SERPINE2, SF3B1, SGK1, SGPP1, SHMT2, SIGMAR1, SIRT1, SIRT6, SKP1, SKP2, SLC12A6, SLC15A4, SLC1A4, SLC1A5, SLC20A2, SLC25A15, SLC25A4, SLC35A3, SLC35D1, SLC3A2,
SLC44A1, SLC4A7, SLC67A1, SLC6A6, SLC7A11, SLC9A1, SLC9A8, SLCO4A1, SLK, SMPD1, SNU13, SNX17, SOD1, SPHK2, SPTLC1, SREBF2, SRPK1, SRR, SRSF1, ST3GAL2, STARD5, STAT1, STK11, STK25, STK38L,
STOM, STRADA, SUGT1, SUMF1, SUMF2, SYT1, TAOK2, TARS2, TBL1X, TBL1XR1, TBL1Y, TBXAS1, TDP1, TEAD1, TEAD3, TFRC, THTPA, TIPARP, TNKS, TNKS2, TOP1, TP53, TPI1, TPK1, TRAF2,
TRIM24, TRMT11, TSC1, TST, TUBA4A, TUBB4B, TXNDC12, TXNRD1, TXNRD2, TYK2, TYMS, U2AF2, UBA52, UBAP1, UBB, UBC, UBE2A, UBE2H, UBE2I, UBE2S, UBE2W, UCHL5, UCK1, UCKL1, UGCG,
UGP2, UGT3A1, UGT3A2, UHRF1, ULBP1, ULBP2, ULBP3, ULK1, UNC13B, UQCR10, UQCRC2, UQCRFS1, UQCRFS1P1, UQCRH, UQCRHL, USP7, UTS2, VASP, VEGFA, VKORC1, WWTR1, XPO1, XRN1, YAP1, YARS1,
YARS2, YES1, YWHAH, YWHAQ, YWHAZ, YY1AP1
